Gene list: PMC8724844-bt-30-1-98-supple2.xlsx-Hallmark pathways-KLF9 KLF9
Species: Homo sapiens
Database: Enrichr library Rummagene transcription factors
Study: PMC8724844
Set type: gene sets mined from supplementary tables of open-access papers
Resource: https://rummagene.com/

Genes (32):
- AQP7B (aquaporin 7B)
- PSMD13 (proteasome 26S subunit, non-ATPase 13)
- COL1A1 (collagen type I alpha 1 chain)
- GNB2 (G protein subunit beta 2)
- YPEL5 (yippee like 5)
- SLC20A1 (solute carrier family 20 member 1)
- HAS2 (hyaluronan synthase 2)
- HMGB3 (high mobility group box 3)
- CCN2 (cellular communication network factor 2)
- APOE (apolipoprotein E)
- SCGB1A1 (secretoglobin family 1A member 1)
- PLIN2 (perilipin 2)
- RPL36 (ribosomal protein L36)
- COX17 (cytochrome c oxidase copper chaperone COX17)
- FZD8 (frizzled class receptor 8)
- PDE4B (phosphodiesterase 4B)
- LPCAT3 (lysophosphatidylcholine acyltransferase 3)
- AQP7 (aquaporin 7)
- AKAP13 (A-kinase anchoring protein 13)
- UMPS (uridine monophosphate synthetase)
- ENO2 (enolase 2)
- SQLE (squalene epoxidase)
- SLC39A6 (solute carrier family 39 member 6)
- RRM1 (ribonucleotide reductase catalytic subunit M1)
- USH1C (USH1 protein network component harmonin)
- AQP7P3 (aquaporin 7 pseudogene 3)
- CSK (C-terminal Src kinase)
- B3GNT3 (UDP-GlcNAc:betaGal beta-1,3-N-acetylglucosaminyltransferase 3)
- MT1X (metallothionein 1X)
- PIK3R3 (phosphoinositide-3-kinase regulatory subunit 3)
- SGK1 (serum/glucocorticoid regulated kinase 1)
- MT2A (metallothionein 2A)
